# MTMR10

Organism: Homo sapiens
Source: miEAA, miRTarBase mature

microRNAs (99):
hsa-miR-1247-3p hsa-miR-1273h-5p hsa-miR-129-5p hsa-miR-1304-3p hsa-miR-1307-3p hsa-miR-132-3p hsa-miR-148b-3p hsa-miR-149-3p hsa-miR-1827 hsa-miR-215-3p hsa-miR-218-5p hsa-miR-2392 hsa-miR-25-3p hsa-miR-30b-3p hsa-miR-30c-1-3p hsa-miR-30c-2-3p hsa-miR-3122 hsa-miR-32-5p hsa-miR-3605-5p hsa-miR-3619-3p hsa-miR-363-3p hsa-miR-3649 hsa-miR-3664-3p hsa-miR-367-3p hsa-miR-3672
hsa-miR-3689a-3p hsa-miR-3689b-3p hsa-miR-3689c hsa-miR-3689d hsa-miR-383-3p hsa-miR-3913-5p hsa-miR-3929 hsa-miR-4284 hsa-miR-4287 hsa-miR-4292 hsa-miR-4308 hsa-miR-4327 hsa-miR-4433a-3p hsa-miR-4469 hsa-miR-4478 hsa-miR-4485-5p hsa-miR-450a-1-3p hsa-miR-4524a-3p hsa-miR-4537 hsa-miR-455-3p hsa-miR-4633-3p hsa-miR-4638-5p hsa-miR-4649-3p hsa-miR-4663 hsa-miR-4685-3p
hsa-miR-4695-3p hsa-miR-4695-5p hsa-miR-4722-5p hsa-miR-4728-5p hsa-miR-4768-3p hsa-miR-4772-3p hsa-miR-4797-5p hsa-miR-485-5p hsa-miR-5007-5p hsa-miR-500b-3p hsa-miR-510-5p hsa-miR-512-5p hsa-miR-5186 hsa-miR-5708 hsa-miR-6134 hsa-miR-6499-3p hsa-miR-6500-5p hsa-miR-6513-5p hsa-miR-6516-5p hsa-miR-665 hsa-miR-6741-3p hsa-miR-6773-3p hsa-miR-6779-5p hsa-miR-6780a-5p hsa-miR-6785-5p
hsa-miR-6788-5p hsa-miR-6791-5p hsa-miR-6799-5p hsa-miR-6808-5p hsa-miR-6812-3p hsa-miR-6851-5p hsa-miR-6864-3p hsa-miR-6867-3p hsa-miR-6874-5p hsa-miR-6879-3p hsa-miR-6880-5p hsa-miR-6883-5p hsa-miR-6884-5p hsa-miR-6890-3p hsa-miR-6893-5p hsa-miR-6894-5p hsa-miR-7106-5p hsa-miR-7113-3p hsa-miR-7160-5p hsa-miR-8055 hsa-miR-887-5p hsa-miR-92a-3p hsa-miR-92b-3p hsa-miR-940
